Set: hsa-miR-3652
Species: Homo sapiens
Database: Harmonizome dataset TargetScan Predicted Nonconserved microRNA Targets
Link: http://www.targetscan.org/cgi-bin/targetscan/vert_70/targetscan.cgi?mirg=hsa-miR-3652
Set type: microRNA
Association: target gene-microRNA associations predicted using nonconserved miRNA seed sequences
Measurement: association by computational motif search

Genes (865):
PPP4R3B, PSMD11, MCUR1, BLTP3B, LUC7L2, TCP10L2, ZNF33B, TIMM23, KRTAP4-7, MBD4, LY6G5C, MRPL52, GEMIN4, CSAG1, CSAG3, DISP2, PPP1R3B, DIPK1B, ANKHD1, FLNA, ZNF329, XPO6, LITAF, CLDN12, FHL2,
RNF144B, PDGFC, FARP1, TYROBP, OR52I2, HSPA1L, CYP21A2, ZNF707, RAB2B, ZC3H8, CCDC28A, CRLF3, DSCR4, APOC2, TMED9, PRADC1, MPI, SIRAL2, TECPR2, COQ8A, DDB1, TREM1, TMEM139, ZNF765, SPOCK2,
CLSPN, SDHAF3, DRC7, MAP1LC3C, UGT2A3, RPP14, MRFAP1, THAP5, CFH, KIF5C, AQP11, UBQLNL, COA1, SINHCAF, SERHL2, EFTUD2, MIF4GD, ENTREP3, TRIM40, FBXO45, WWC1, RAD51, SPSB3, SH2D4A, RASGRP1,
OGFOD1, ZNF696, C2orf42, RAMP1, AKAP1, NPAP1, TACR2, CASP10, CRYBG1, DGAT2L6, IL20, ABCC9, FTL, PEG10, ENO4, MBNL2, ST3GAL2, PHACTR4, INCENP, B3GAT2, VWA5B1, LRRC28, SLC46A2, METRNL, SEZ6,
SFTPA1, ZNF705A, OGG1, L3MBTL2, IGFBP4, LCORL, LYPD6, CYTH2, LYRM9, RUBCNL, SLFN11, ZNF577, STRA13, FAM222B, RUFY3, FLNC, POFUT2, RBP1, PCYT1B, PRDM14, SEPHS1, LST1, IFITM10, GUCD1, HADH,
LSP1, HOGA1, SLC1A1, PRXL2B, LYSMD1, LARGE1, PES1, ERAP2, RHOJ, NUBP1, PMP2, LY6E, GLYCTK, RMND1, ZFP90, TM4SF19, TOR1B, ABCF1, CUBN, INPP4A, ARHGEF17, SEC14L4, PRPH, SLCO3A1, MYLK4,
GJB5, CLNS1A, PIGZ, ATG13, SHISAL1, SLC37A1, CORO1C, MROH7, MLXIP, MAPK9, MIEN1, ZNF346, SLC6A4, SLC2A1, STC1, MYL6B, HEYL, CHURC1-FNTB, RPP38-DT, TMEM252, STOM, TRIM26, UMOD, RCAN3, SH2D5,
ANXA8, PDCD7, HPS1, RPRD1B, DPY19L1, THAP11, SEC22C, RNF24, PTGDR, OBP2A, MOCS1, JMJD4, ANXA8L1, ALDH6A1, CYP11B2, GABRP, NCAPH, WIPI2, CIAPIN1, KRT7, SRGAP3, OBP2B, FAM107A, ATXN7L1, RTN4,
MTARC2, MMP19, SLC29A4, ACO2, ZNF223, FYB1, STRADA, TLL2, ZNF169, KCTD21, FAM161B, SPRED2, ATAD3B, ZFR2, ERLIN2, SLC44A4, FNTB, PRDM15, COPZ2, VWA3A, LTBP2, GPKOW, CLLU1, PRR14L, CFAP44,
XCL2, PLA2G12B, EMILIN2, SNX3, SFXN2, XCL1, STPG1, C11orf91, TARP, KIR2DL5A, TIFAB, DIO1, SPON1, ARHGAP30, CCN2, ZNF500, SLC19A3, SLC25A29, AAK1, DYM, KIR2DL5B, HROB, PTMS, ATXN1, TMEM232,
TRPM3, C1QTNF1, FLII, SMAGP, STAU2, MB21D2, AGPAT4, ATP11AUN, PRICKLE1, TIMM22, TTC5, NUP188, DPP6, GPM6A, RTL8C, TNFRSF25, SDR16C5, MBP, GAL3ST3, TTBK1, SEMA4D, SLC7A14, ADAM11, KRT85, BCL2L11,
AMOTL2, TRAPPC10, TPD52L1, TGIF2, PRDM4, SPATA2L, HCP5, RGS16, NIPAL1, GTF3C5, ALPP, CISD3, TP53I11, SCEL, DOK3, MAP2K7, CUEDC1, ZMYND12, FAM169BP, CYREN, PCSK7, RASGRF1, CPA4, SPMIP8, FUT2,
GPIHBP1, CYB5R4, HJV, NFAM1, IREB2, ANAPC7, CGN, TERT, GRM4, CD177, MID2, CC2D1B, FLOT2, TRIM31, CKLF-CMTM1, ZDHHC2, DEDD2, ZNF621, NPEPL1, PARP9, SPATA31C2, CACNA1H, PIMREG, NOL8, CCDC78,
LATS1, KIR3DL1, ATP8B3, GJC1, CCDC3, MAPK4, PIGU, MS4A2, BMX, PPARD, ACBD7, PABPC1L, CCNE2, ACTA1, MTHFSD, CMTM1, FOXP4, UGT3A2, HAVCR2, HSD3B7, PLPP5, GALNT17, GASK1A, ZNF281, TMEM184A,
NTRK3, ZBTB42, MYADML2, ARHGEF37, TEX19, AHCYL2, RAPGEF3, SHB, ATP5MF-PTCD1, ZNF594, SGPL1, HM13, PTCD1, PLPPR2, IL6R, INF2, HYDIN, GPX7, RETSAT, PLCXD3, SLC2A6, ANKMY1, MIER2, CCDC142, TAS2R1,
AGAP9, MKI67, MFSD6, OXNAD1, DMBX1, SOX7, ZNF317, FBXL19, RPAP1, EFEMP1, EARS2, RHPN1, GEMIN7, REC8, HUWE1, ATP11C, MGAT1, ACBD3, ZC3H4, COL22A1, CHST3, NYNRIN, UNC13D, HCN3, PSMA2,
GOLGA1, DAD1, GIT2, ITGA3, POLA1, PTPN2, ZNF17, SLC16A12, TSPAN18, OR2H1, RNF170, ANKRD36B, GRAMD4, CYP2W1, OR51E1, NEDD9, SHISA4, AHNAK, FBXO31, BHLHE40, FGFR2, DNAJC9, BGN, RFTN1, SLC4A5,
TMEM63A, NAP1L3, MFAP1, POP4, PHACTR1, ZNF211, PABPC5, OAS1, CYP26B1, KCTD7, TYK2, GRAMD2A, NDUFA11, SMIM14, PPP3R2, GRIN3A, ZBTB7C, MASP2, GFOD1, MIEF2, RAB34, KLHL42, ZNF805, SPRING1, GBP4,
ST6GAL1, STX1A, ADCY1, FRMD1, ZNF641, CXCL16, HDAC6, HLA-DRA, SETD3, MARK4, APLN, PLA2G2A, CCDC60, ZNF548, CASQ2, CDC25A, PTPN7, PPP1R9A, LRRC38, KRT80, BAIAP2L1, TTL, PROSER2, EPPIN, SLC22A31,
FBXL17, XPR1, PPIL2, DNAJB12, HIF3A, OPA1, BTN3A3, SLC4A1, SPINK4, WDTC1, TENT5A, PNMA3, MEGF6, NOL4, ASL, PSD3, UNC13A, SCG5, KLRK1, FCRLA, DET1, MPHOSPH6, BTG2, KLHL12, TBC1D32,
REEP5, CDC42BPA, CLDND1, RBL1, EXOC4, TSPEAR, BCAM, S100A11, FBXO36, SLC8A3, CBLN3, CHD7, KLRC4-KLRK1, RNF20, ERMP1, TRIOBP, METTL2A, ARMCX6, TGFBI, ZNF488, MOB3C, DNASE1L1, ZNF180, ZDHHC11, SLC9B2,
EPPIN-WFDC6, RPL28, CCDC24, GOLM1, SUPT3H, MAK16, LINC02902, PLA2G2D, RANBP3, EEF2KMT, NRG1, FAM86C1P, TESPA1, TXN, VPS39, M6PR, PLCB3, LZTS2, OPN5, PRKAR2A, SLC41A1, MECR, PBRM1, FMNL3, ABHD4,
PEDS1, ADPRH, ST3GAL1, SELENOV, GIPC3, DNMBP, FLVCR2, TFAM, ERG28, JMJD8, ATRN, BCL2L2-PABPN1, ZNF672, EFNB3, ATAD1, FBXL13, PTPRJ, SDK2, PTGS1, GFI1, DPP3, TNFAIP1, PDE7A, FAM170B, GPR68,
CLDN19, MGAT4A, PLN, DPPA5, WNT8B, RIC3, TNIP2, PABPN1, POLDIP2, ATP9A, KRTAP4-9, ZNF416, ZBTB8B, SDC3, RARB, APOBEC3H, SPATA12, TAOK2, USP46, SCUBE1, FAM86B1, GM2A, PNPLA3, CD300LG, NADK,
ENOSF1, RAD18, SEMA4C, LRRN4CL, GLI2, BEST3, SHROOM4, CDA, GSG1L, HIBCH, FRG2, PAK4, CCNG2, PLEKHG4B, GABARAPL2, GIN1, ZNF280D, S100B, CACNG4, GATA6, UROC1, PDCL3, PRR29, VTCN1, AFAP1L1,
RFLNB, CERK, CMTR2, BHMT2, NSD3, RAB3IP, SP8, TDRD5, RGL2, OBSL1, VAMP1, NEU1, SLC22A9, RAMP3, CALML6, AGO1, MRTO4, ZNF134, FADS6, FSTL3, CNPY4, RFC3, PIK3R5, AP4M1, DHRS4L1,
INPP5J, IL17C, GPBAR1, DHRS4, MOB1B, MSN, VAV3, VEZF1, SH2D7, FCER1G, PDPN, TMC5, WDR13, RGS7BP, ZNF48, PDK2, SIGLEC1, ESS2, AAMP, RNLS, STK10, PTPN11, PADI3, PGF, MYH10,
HGH1, ADGRA1, FLT4, MAFF, TMEM67, LOC100132146, SNX19, SCRT1, POMT2, DLG4, ADCY6, PRKACG, GATA5, RAB8B, PLIN4, AOC3, SBF1, ERLEC1, NAIF1, ACP3, SLC5A5, LOC100287036, CTNNA2, PRKAR1A, IL36RN,
DYDC2, ERICH3, KCNJ13, TRIM11, MPZL2, TIMELESS, IRF2, FAM216B, MBNL1, SLC15A2, PPHLN1, AFF1, GNAZ, CPSF7, ZDHHC22, ZBED8L, ADAMTSL1, ZNF586, LAX1, MARCKSL1, UNC45B, GIMAP1, KBTBD13, ZFP14, PIK3CG,
IFT38, FCER2, SLC47A1, ARHGAP8, SLC22A3, ANKRD45, PRR5-ARHGAP8, POLR3D, TSBP1, FAM163B, WFDC5, ERMAP, MKRN2, GTF2F1, CIMIP2B, BEAN1, LLGL2, FCF1, FNDC5, HLA-DOB, QDPR, SYN2, IGLL5, SLC2A5, ARHGAP22,
RHBDD1, PLA2G12A, RRP8, ZNF609, DHRS4L2, VNN2, ALOXE3, BCL11A, ACCSL, ARC, TMEM106B, TPCN1, TM2D3, CCL16, HOXD3, ALDH3B2, C11orf21, VAV2, CNTN6, CHD2, PPIP5K1, BMP8B, PKD1L1, DCAF11, SYVN1,
PAPLN, NME3, SLC25A45, NHERF4, SFXN3, USH1G, IRF5, LINC02694, MAX, PLP2, MDM2, TRPV4, NDUFA6, KRTAP5-9, IDNK, PRXL2A, PRR3, NXPH3, FRS3, TAF1, LINC02908, JPH3, PIK3R6, FANCD2OS, CD84,
CCDC149, GYPE, NFATC4, WWP1, PACS1, KLHL31, IGLL1, TUBGCP4, CCN4, PRX, SACK1C, CABCOCO1, C1orf116, ABCF2, SLC25A37, ZNF107, CNTNAP5, CES4A, PDLIM2, MACF1, STMP1, BCL2L13, EHD2, TMOD2, MGP,
DAP, APCDD1L, USP30, CLIC5, PIWIL2, CASS4, GP2, PRIMA1, CDC25C, RSAD1, PPM1M, SMYD5, SLC38A12, HSH2D, SULF2, OR10W1, PRPF38A, NUP43, C7, ARHGEF39, DNAJB5, PACC1, SH3PXD2A, CPLX3, TSHZ2,
TADA3, TMEM50A, MRPS16, PROSER3, IL20RA, ZNF483, PIK3AP1, ZNF607, MSANTD2, TRMT10B, CYP1A2, SLC35E4, CRYBG2, DBH, CCDC40
